posterior protocerebral neuromere
Drosophila melanogaster, FlyBase phenotype annotations (phenotypic class, or the anatomical structure affected)

Posterior domain of the protocerebral neuromere of the embryo.

Identifier: FBbt:00001929
Parent terms: is a multicellular structure; part of embryonic protocerebrum; part of central brain primordium

Genes whose perturbation gives this phenotype (1):
- tll (tailless): tll<l49> PMID:9070327
